Disease: Malignant neoplasm of brain
Species: Homo sapiens
Database: DisGeNET, all sources
UMLS: C0153633
Class: Neoplastic Process

Score 0.3 or more (38):
ALK, PTEN, EGFR, IDH1, BRAF, CDK4, SOX2, CDKN2A, CTNNB1, IL2, VEGFA, SIRT1, CCND1, CYP2C9, DAPK1, HRAS, ITGB2, MGMT, PCNA, PON1, PTCH1, RELA, S100B, SMO, SOD2,
SPP1, TGFBR2, TGM2, IQGAP1, YAP1, IQGAP2, FJX1, EML4, DLL1, DTX2, AMOT, HES5, NRARP

Score 0.1 to 0.3 (5):
TP53, BRCA2, MSH6, MLH1, FBXO11

Score below 0.1, mostly text-mined (251):
ERBB2, PIK3CA, PIK3CB, PIK3CD, PIK3CG, L3MBTL1, L3MBTL2, EGF, KRAS, PROM1, HK1, HK2, IDH2, MET, MYC, STAT3, ZEB1, TFRC, TNF, LGR5, TNFRSF12A, MBTD1, ACKR3, ABCA2, ADAM8,
ADCYAP1R1, AKT1, ALDH1A3, ANG, ANXA2, KLK3, AQP4, ARR3, ASCL1, ATM, ATR, BCL2, BCL2A1, BRDT, BST2, C1QBP, CA9, DDR1, CAPZB, CASP3, CASR, KRIT1, CD8A, CD44, ADGRE5,
CECR, CHEK1, KLF6, CSNK1D, CXADR, CYP1A1, CYP2E1, CYP19A1, DMBT1, DUSP2, DYRK1A, E2F1, EPHA2, EPHB2, EPO, ETV5, EXTL3, EZH2, F3, FABP7, FDPS, FOXM1, FLI1, MTOR, GFAP,
GSTP1, HIF1A, HOXA9, HSPA1A, HSPA1B, HSPB1, HSPB2, HSP90AA1, IAPP, ICAM1, RBPJ, IL13, IMPDH2, IDO1, ING2, INSR, ITGB3, LAMP1, LEP, MAPT, MBP, MCL1, MDM2, MMP2, MNAT1,
MYB, MYCN, NF2, NOTCH1, NPC1, NPM1, NRF1, NTRK1, OTX2, P4HB, PEBP1, SERPINE1, PAK1, PDC, PDCD1, PDGFRA, ENPP1, ABCB1, SERPINI1, PLAU, PLXNA2, POLE, POU5F1, PPARG, PPIA,
PPP2R2C, PRKAR1A, MAPK3, KLK6, RALGDS, RBBP4, REN, REST, RET, ROS1, RPS15A, ACSM3, SDCBP, SHH, SLC12A2, SNAI1, SPG7, SST, STAT1, STATH, TCF12, TF, TP73, PHLDA2, SCGB1A1,
VDR, VIM, XPO1, ZFP36, CXCR4, TFEB, ARHGEF5, TAM, H4C9, H4C1, H4C4, H4C6, H4C12, H4C11, H4C3, H4C8, H4C2, H4C5, H4C13, H4C14, TMEFF1, PSMG1, TRADD, TNFSF14, ADAM23,
TIMELESS, MBD2, HSPB3, LGI1, ABCG2, MELK, NR1I3, ABCB6, TRIM13, OLIG2, TUBA1B, SPTLC1, PDPN, GLIPR1, RASSF1, PDCD10, KDM1A, SULF1, BRD4, TPSG1, GNL3, HAVCR1, PDCD4, ERVW-1, ADGRE2,
EHD3, FOXP3, PHF20L1, LEF1, NT5C3A, SFMBT1, NLGN3, PDP1, SMG8, FBXW7, MEG3, SULF2, BCCIP, SMYD2, DANCR, BIRC6, ERVK-6, RTN4R, FSD1, LIN28A, PDGFD, COL18A1, SPRY4, FSD1L, RHBDD1,
BRMS1L, DNER, H4C16, PLK5, SLCO6A1, MGAT5B, C10orf67, EZHIP, CXorf66, GSTK1, MIR182, MIR191, MIR203A, MIR21, MIR367, H4C15, POU5F1P3, POU5F1P4, CXADRP1, PRB2, MIR671, HOTAIR, RAB6C-AS1, H3C9P, ERVK-20,
LOC110806263
